Compound: Kinome_3403
Species: Homo sapiens
Database: DSigDB
Evidence: kinase inhibitor profiling, Roche panel

Targets (1):
- MARK3 (microtubule affinity regulating kinase 3): Ki 1.0 nM
